Organism: Homo sapiens
Source: Rat Genome Database disease ontology annotations
Evidence codes: IAGP association of genotype and phenotype

Genes annotated directly (1):
- ADAT3 (adenosine deaminase tRNA specific 3): IAGP from OMIM

Disease: neurodevelopmental disorder with brain abnormalities, poor growth, and dysmorphic facies
An autosomal recessive intellectual developmental disorder that is characterized by global developmental delay with delayed walking, impaired intellectual development, and speech delay apparent from infancy or early childhood and that has material basis in homozygous mutation in the ADAT3 gene on chromosome 19p13.
Identifier: DOID:0081099
Synonyms: ADAT3-RELATED CONDITION; INTELLECTUAL DISABILITY-STRABISMUS SYNDROME; Mental Retardation, Autosomal Recessive 36; MRT36
Parent terms: is a autosomal recessive intellectual developmental disorder
